PGAM5
Homo sapiens, miEAA, miRTarBase mature

microRNAs (71):
hsa-miR-744-3p, hsa-miR-6754-5p, hsa-miR-377-5p, hsa-miR-4478, hsa-miR-30c-1-3p, hsa-miR-7977, hsa-miR-6893-5p, hsa-miR-4257, hsa-miR-890, hsa-miR-1321, hsa-miR-4270, hsa-miR-940, hsa-miR-4722-5p, hsa-miR-9500, hsa-miR-5707, hsa-miR-6832-5p, hsa-miR-6873-5p, hsa-miR-1182, hsa-miR-3944-5p, hsa-miR-3689b-3p, hsa-miR-3929, hsa-miR-6785-5p, hsa-miR-6086, hsa-miR-1914-5p, hsa-miR-4537,
hsa-miR-6884-5p, hsa-miR-485-5p, hsa-miR-4756-5p, hsa-miR-1909-3p, hsa-miR-3689c, hsa-miR-6883-5p, hsa-miR-7160-5p, hsa-miR-6722-3p, hsa-miR-143-5p, hsa-miR-1827, hsa-miR-4768-3p, hsa-miR-4524b-3p, hsa-miR-4423-5p, hsa-miR-887-5p, hsa-miR-4441, hsa-miR-149-3p, hsa-miR-5690, hsa-miR-5004-5p, hsa-miR-2467-3p, hsa-miR-4739, hsa-miR-4781-3p, hsa-miR-1282, hsa-miR-4728-5p, hsa-miR-6132, hsa-miR-6501-5p,
hsa-miR-1273h-5p, hsa-miR-30b-3p, hsa-miR-6780a-5p, hsa-miR-7154-3p, hsa-miR-4746-3p, hsa-miR-30c-2-3p, hsa-miR-6799-5p, hsa-miR-6840-3p, hsa-miR-6808-5p, hsa-miR-5196-5p, hsa-miR-6836-5p, hsa-miR-4649-3p, hsa-miR-4312, hsa-miR-6779-5p, hsa-miR-665, hsa-miR-4747-5p, hsa-miR-7106-5p, hsa-miR-4524a-3p, hsa-miR-411-5p, hsa-miR-3689a-3p, hsa-miR-6788-5p
